fibrinolysis (GO:0042730)
Homo sapiens, miEAA, GO Annotations indirect mature

microRNAs (134):
- hsa-let-7b-5p
- hsa-miR-1-3p
- hsa-miR-10a-5p
- hsa-miR-10b-5p
- hsa-miR-1206
- hsa-miR-122-5p
- hsa-miR-1224-3p
- hsa-miR-124-3p
- hsa-miR-1260a
- hsa-miR-1260b
- hsa-miR-1279
- hsa-miR-1304-5p
- hsa-miR-1306-5p
- hsa-miR-1343-3p
- hsa-miR-138-5p
- hsa-miR-143-3p
- hsa-miR-143-5p
- hsa-miR-144-3p
- hsa-miR-145-5p
- hsa-miR-148a-3p
- hsa-miR-16-5p
- hsa-miR-1827
- hsa-miR-188-5p
- hsa-miR-192-5p
- hsa-miR-193a-3p
- hsa-miR-193b-3p
- hsa-miR-193b-5p
- hsa-miR-197-3p
- hsa-miR-1976
- hsa-miR-19a-3p
- hsa-miR-19b-3p
- hsa-miR-204-5p
- hsa-miR-21-5p
- hsa-miR-211-5p
- hsa-miR-215-5p
- hsa-miR-224-5p
- hsa-miR-23b-3p
- hsa-miR-25-5p
- hsa-miR-26b-5p
- hsa-miR-29a-3p
- hsa-miR-29b-3p
- hsa-miR-29c-3p
- hsa-miR-301a-3p
- hsa-miR-30a-5p
- hsa-miR-30b-5p
- hsa-miR-30c-5p
- hsa-miR-30d-5p
- hsa-miR-30e-5p
- hsa-miR-3135b
- hsa-miR-3145-5p
- hsa-miR-3155a
- hsa-miR-3155b
- hsa-miR-3170
- hsa-miR-3191-5p
- hsa-miR-335-5p
- hsa-miR-34b-3p
- hsa-miR-3614-5p
- hsa-miR-3652
- hsa-miR-3655
- hsa-miR-3672
- hsa-miR-378g
- hsa-miR-3929
- hsa-miR-3977
- hsa-miR-409-3p
- hsa-miR-423-3p
- hsa-miR-4279
- hsa-miR-4287
- hsa-miR-4430
- hsa-miR-4437
- hsa-miR-4478
- hsa-miR-4524b-3p
- hsa-miR-4645-5p
- hsa-miR-4649-3p
- hsa-miR-4673
- hsa-miR-4674
- hsa-miR-4685-3p
- hsa-miR-4687-5p
- hsa-miR-4722-5p
- hsa-miR-4740-3p
- hsa-miR-4755-3p
- hsa-miR-4768-3p
- hsa-miR-4768-5p
- hsa-miR-4780
- hsa-miR-4786-5p
- hsa-miR-4797-5p
- hsa-miR-484
- hsa-miR-485-5p
- hsa-miR-486-5p
- hsa-miR-5008-5p
- hsa-miR-504-3p
- hsa-miR-519d-5p
- hsa-miR-532-3p
- hsa-miR-5587-5p
- hsa-miR-5698
- hsa-miR-6089
- hsa-miR-623
- hsa-miR-6499-3p
- hsa-miR-6500-3p
- hsa-miR-660-3p
- hsa-miR-662
- hsa-miR-665
- hsa-miR-6742-3p
- hsa-miR-6746-5p
- hsa-miR-6747-3p
- hsa-miR-6749-3p
- hsa-miR-6765-5p
- hsa-miR-6771-5p
- hsa-miR-6778-3p
- hsa-miR-6780b-3p
- hsa-miR-6783-3p
- hsa-miR-6801-5p
- hsa-miR-6808-5p
- hsa-miR-6809-3p
- hsa-miR-6812-3p
- hsa-miR-6818-3p
- hsa-miR-6832-3p
- hsa-miR-6832-5p
- hsa-miR-6833-3p
- hsa-miR-6852-5p
- hsa-miR-6855-5p
- hsa-miR-6864-3p
- hsa-miR-6866-3p
- hsa-miR-6882-5p
- hsa-miR-6884-5p
- hsa-miR-6887-3p
- hsa-miR-6890-5p
- hsa-miR-6892-3p
- hsa-miR-6893-5p
- hsa-miR-7160-5p
- hsa-miR-769-5p
- hsa-miR-9-5p
- hsa-miR-939-3p
- hsa-miR-940
- hsa-miR-99a-5p
